Organism: Gallus gallus
Source: Gene Ontology annotations
Aspect: biological process
Evidence codes: IEA electronic annotation

Genes annotated directly (1):
- DAB2IP (DAB2 interacting protein): involved in, IEA

Further genes annotated to more specific terms (3):
SRGAP2, SUN1, SUN2

GO term: cell motility involved in cerebral cortex radial glia guided migration
The movement of a cell along the process of a radial glial cell involved in cerebral cortex glial-mediated radial migration.
Identifier: GO:0021814
Synonyms: cell locomotion involved in cerebral cortex glial-mediated radial migration
Parent terms: is a cell motility; part of cerebral cortex radial glia-guided migration
Child terms with annotated genes: modulation of microtubule cytoskeleton involved in cerebral cortex radial glia guided migration (3)
